Organism: Homo sapiens
Source: Harmonizome dataset Klijn et al., Nat. Biotechnol., 2015 Cell Line Gene Expression Profiles
Set type: cell line
Association: gene-cell line associations by differential expression of gene across cell lines
Measurement: gene expression by RNA-seq

High expression (815):
HECTD2, SOCS6, RDH10, RAB31, DESI2, NUMBL, PLLP, C1QTNF6, ECHDC2, MN1, KLF4, CDC42EP4, CCDC85C, ULK1, TIMP2, ISOC2, TNXB, TEF, GAS2L1, IGFBP4, ARHGEF4, LBH, LTBP2, PSMG3-AS1, CARNS1,
G6PC3, NCK1, SSC5D, DAGLA, BAD, KLF2, MRC2, TMEM151A, CTIF, JOSD1, ASTE1, MYLK-AS1, BAIAP2, ANTXR1, LRRC1, AFAP1, PHLPP2, RTL10, KCNH3, GLI1, SIRT7, TBX1, MYLK, DUSP1, NPR1,
KLHL31, MYRF, ZNF579, ITGB4, SLC12A8, ANKH, EPHA4, MIR4743, WNT2B, MRTFA, SH3TC1, MGAT3, PDE4D, ALDH3B1, GJD3, PALM, ATF1, DDX60L, PHF20, BMP1, TMOD3, IGFBP6, ATOSB, HDAC4, ST7L,
PGBD3, SPEG, SYNPO, ZDHHC1, C22orf46P, HGSNAT, SCP2, HEG1, PLEKHA2, SPATS2, DRAM1, RASSF8, PLXNA2, NAT14, TMEM184B, RHOB, GNB5, SIK1, IGFBP7, PAQR5, RAPGEF2, NACAD, GJC2, ATP2C1, FAM114A1,
ZNF641, GPR137, JDP2, AGBL2, REC8, MSLN, ERCC6, PLCD3, TLCD2, ARL2BP, CFD, IGF1R, WNT3, NT5C, NEK7, BAG1, HERC4, CHRD, CNNM2, PDLIM5, ARRB1, TMUB2, KANK2, CBLB, BHLHE40,
PPP1R14B, CTBP1-DT, CD81, TSPAN18, METRNL, P3H4, CPNE2, RFK, MFF, GPER1, SLC22A5, HCFC1R1, ADI1, NGEF, RNF121, FAAP100, ZBTB47, MIR22, ATXN7L3, LAPTM4A, FGFBP3, BFSP1, C22orf23, STAC2, MIR3936HG,
DHX58, TMEM44, ADD1, LIMS2, TNRC18, MAFK, CSNK1D, IQCN, ZSWIM6, PLCD1, RNF135, IL20RB, TSKU, KLF3-AS1, CAPRIN2, ARHGEF10, ETHE1, ULK2, ING1, ST3GAL5, SEC31A, TRPV1, BEGAIN, HCN2, CRLF1,
RNH1, WIPF2, CYBRD1, KCTD15, LOC100128288, SPATA20, OSBPL3, ITGB1, HEXIM2, ITPRID2, FA2H, ARRDC2, TNS1, LITAF, IL15, GDPD5, NHSL3, NACC2, ADSS1, ABHD15, ZNF628, BCO2, DUSP8, CRIP2, OSGIN2,
GSN, C6orf89, CHMP1B, FHIP2B, TRAFD1, KLF3, GRK5, CLTCL1, IDNK, FGD5, TECPR2, TRABD2A, IER5L, LRRC42, DDAH2, SIRT3, KCTD2, HEXIM1, KLF9, CPE, CNOT12, LMO7, SCO2, PYGM, NFIX,
GABARAPL1, KDM6A, FBN1, RAB27B, DNASE1L2, JUND, CAMK2A, MOB3C, CBLN3, SIRT5, ZFP36L1, IRF9, ZNF362, GIT1, PGRMC2, FKBP1B, BCAR3, NCOR2, ZFYVE28, SLC44A2, CDYL, RNF145, ITGB5, STRADA, CD55,
MMP15, MIR22HG, NOD1, NMT1, SULT1A1, COL6A1, DGCR2, SLC16A4, IFI27, FAM234A, TRIM47, SH3PXD2B, RRAS2, DOCK5, SIN3B, CHMP5, CASTOR1, TYMP, LITATS1, RUNDC1, ZNF865, B4GALT4, SAP30BP, APP, PAPLN,
SNORC, TP53I3, FBF1, SNED1, DOK4, PRICKLE4, ATXN10, MFAP3, CBY1, CDC42EP2, B4GALT1, GOLGA1, PLCB3, CMTM3, RHBDF1, WAC-AS1, BCAR1, ENDOV, GRIN3B, KIFC3, ZNF358, UBE2Z, CRTC3, THBS3, TBC1D3,
PIGZ, NACC1, HHIPL2, CAVIN1, HSPA2, KSR1, PRDX5, INPP5K, ZNF236, IRF7, MXD4, STXBP2, CCNY, TPCN2, STK38, TMEM42, FANK1, CRIP1, LRRC73, LATS2, CYB5D2, ZNF668, PPIC, TCIRG1, CSGALNACT1,
MTHFD1L, LOC145694, IFT54, NAGLU, WNT9A, WIPI2, SEMA3C, FSTL3, ARHGEF37, ORAI3, LDLRAD2, KIAA0825, TRIM65, ECI1, MNT, VPS39, HSD3B7, RAB34, MAP1S, KRT80, NBR1, KDELR3, TP53I13, COPZ2, IER2,
ZFTA, FBXL2, LGALS3BP, UBAP1, PPT2-EGFL8, CCDC102A, MMP11, LINC02901, GJA9, RHOU, LMNTD2, FGD5-AS1, STAU2, DPYSL2, LOC100507487, SLC7A2, TCF25, ARPIN-AP3S2, PRICKLE1, IL10RB, ROGDI, EBF4, TOB2, RNPEP, A4GALT,
MELTF-AS1, CSPP1, TNFAIP1, SEPTIN9, MYO1C, SLC2A3, FAM193A, MKNK1-AS1, UROS, FBXL5, ACHE, DST, ZNF251, CDK9, ADAMTS13, SEMA3B, TMEM127, DUSP3, BICDL1, AOPEP, BBS1, AHNAK2, MIR4641, AP3S2, PDGFA,
NICOL1, ADAMTS7, DDB2, PPT2, FOXP4, MSI2, LOC100129046, E4F1, SIX5, ARHGAP21, LOC692247, GRIP2, EHD2, CD82, DBP, CD276, CLK1, EGFL8, LOC100128653, ACACB, BDNF-AS, DGKA, PALLD, CORIN, CTXN1,
CACNB3, RHBDL2, BDNF, ZHX2, TRPC1, CHD9, MIR4709, EIF4E2, GNG12, ERGIC1, TMEM217, DNAI4, MPG, COASY, ZMIZ1, MAP3K3, ASAP2, PDE2A, SYT15, MPRIP, SLC38A12, CLSTN3, SULT1A2, MAF1, GRN,
ANKRD9, CLU, NEK9, SPAG7, PTCHD3P1, MOB2, PSKH1, KIAA0232, B3GNT9, NPC2, TRPM4, GOSR2, MELTF, TMEM200B, GLIS2, CA11, SLC38A7, DNAJC27-AS1, CD27-AS1, RRAGA, TBC1D22A, CRIPAK, FERMT2, VAPA, KLF7,
YIPF3, HIC1, ABCC1, CLN5, GALNT12, ZNF853, DNAAF8, POLD4, YWHAH, FAM177A1, AMMECR1L, LIF, SMG6, KANSL1, NAA60, KLHL22, RECQL5, OCEL1, TSPAN9, QNG1, LOC440434, TADA3, NR1D1, APPBP2, SORBS3,
BTBD19, CERS5, SCARF2, ANKRD52, MTMR9LP, MAPK6, ZFAND3, LOC100506476, SLC27A3, RARA, TTC28, NDRG4, RUFY2, RPTOR, NR3C1, GPR135, BET1L, C1S, CAPG, KDSR, MKNK1, ELAC1, ZXDB, PRMT2, PTGES,
KCNK6, LARGE1, ABL1, RAB11B, CLIP1, FGF18, AP2A1, DENND3, SERTAD3, ABCA7, ARL8A, NUDT18, HSPA12A, PTCH1, AZIN2, RTL8C, IFT70B, FADS2, VTN, FOXO6, GPRASP1, LASP1NB, IQUB, CERCAM, PACS1,
COL1A1, MAGED1, GADD45GIP1, NNAT, TMEM240, BRD3, VPS25, SPTAN1, AGAP2-AS1, TAX1BP3, SMOX, FAXDC2, SLC26A11, FN3KRP, NR4A3, VSIR, VASN, AHSA2P, TIMP1, CDC42BPB, NFE2L1, FAM107B, CUX1, PITPNM1, WDR45,
CAPNS1, TNS4, CDK6, GAS6, SAT1, C1RL-AS1, TEPSIN, ASB1, LMF1, MICALL1, EHBP1L1, HERPUD2, RRAS, FRS2, ZBTB4, USP40, ARL4D, LIMCH1, TEAD1, CEBPD, SBSPON, ZSCAN31, SYNGR3, SLC22A4, TGFB1,
LMNA, WASHC3, RFX1, DCAKD, TK2, FKBP10, PTMS, RTL6, ARHGEF26, ELF2, C1GALT1C1, MIR4800, SGSM2, TTLL3, CHMP6, ARL10, DENND5B, CYP3A5, CNP, TIGD5, PARP10, SMAD3, SUN2, BTN3A3, TTC39C,
MX1, NXN, RNF215, XPC, BMPR2, KLHDC1, ACBD4, DIP2A, IKBIP, SPATA32, TAB1, HSPG2, DGKQ, DIS3L2, MTCH1, LOC100507346, CCDC14, GSDME, ZCCHC24, LOC100128105, DND1, ASB16-AS1, B4GALNT4, LPCAT4, UNC93B1,
FP6628, ITSN1, BRD3OS, PLEC, ARL16, LARP6, RGS11, TBC1D10A, FLNB-AS1, VAT1, TIGD1, SMARCE1, SLC45A4, LOC100129781, ATXN1L, KLHL2, NEO1, SNAPC2, TUBG2, PITPNM3, AREL1, KIF13A, SULF2, SFXN1, TRIOBP,
SLC9D1, PHLDB3, PHLPP1, EIF3J-DT, LAG3, NFE2L2, CTTNBP2NL, ZFYVE21, ARHGAP1, FAM89B, FBXW5, PDE6B, LRRC41, ZBED8, LY6E, CBR1, DHX8, MZT2B, B3GALT4, CIMAP1B, PGLS, LYPD3, PEX6, NRBP1, PYCARD,
PRKCI, CTDP1, PNMA2, COG1, FRAS1, PAK4, CEACAM19, CREB5, ASB16, S100PBP, LIME1, CACNA1H, FOXJ2, MALSU1, CAMK1D, LOC100133286, ABLIM3, CHST3, ADPRHL1, MIR5047, SAP30L, EMP3, CD27, MAP7D1, FLNB,
COL5A1, GAS6-AS1, P2RX5-TAX1BP3, SCARA3, CHURC1, RHBDD2, HECTD3, ARMC7, ZNF425, SLC25A29, AGGF1, SHARPIN, GPRC5A, TM2D2, CUEDC1, CPLANE1, TM9SF1, WFDC21P, BCR, MAPK8IP3, LAMB2, SREBF1, SUMF1, MFAP1, DNAAF5,
RHOA, MAPK7, RNPEPL1, YIF1B, FBXO36, NINL, LOC100130548, BOK, VAV2, KNDC1, GRB7, LGALS1, NPEPPS, ZBTB1, TSPO, PKN3, C1R, GLG1, H2BC5, SAMD9, CCDC57, RIMKLB, ZNF500, CTDSP1, SDF2,
NTN4, TNFRSF1A, TCP11L2, LUC7L, NR1H2, WDR97, GPX8, D2HGDH, DZIP1L, FAM20A, LOC100507547, OGDH, ELMOD3, CSAD, GOLGA3, WTIP, COL5A2, SMPD5, SPARC, PSEN1, PYCARD-AS1, SMARCA2, PCOLCE, MAP3K14-AS1, VPS18,
LOC100652999, ZNF219, PANX2, CZIB, TGFBR2, CALHM2, XYLT2, FUT2BP, C8orf33, GPS2, TXNRD2, SCN1B, BTRC, RAI1, SYNC

Low expression (760):
MTX2, ADAT2, TMEM38B, BRAF, REPS1, SLC39A3, RBM28, MON1A, SLC68A1, NUP205, ARHGAP19, HSPBAP1, PEX7, DCPH1, LOC653739, C22orf15, ZNF321P, COQ8A, TMEM97, TBPL1, IFT74, SNORA33, CISH, LZIC, LNPK,
PEX3, RPL11, ESD, UBE3D, KLHL26, STAR, EEF1A1, HUS1, HPS3, HILPDA, EEF2, NPAT, DDI2, RMND1, RPF2, STX12, MIR3940, SSBP1, TXNDC16, SNORD50B, CISD1, PLAA, PSTK, RNFT2, LYRM7,
TNPO3, SCPEP1, RRP9, RPS12, LCOR, TCP1, SNORD75, ALKBH8, LOC645405, SNORA55, SFXN2, ARHGAP19-SLIT1, RLIG1, TMEM123, KBTBD8, METTL2B, HDHD5, ZNF146, SLC60A2, ENTPD3, NDUFAF4, CHCHD10, DANCR, HSF2, USP2-AS1,
NAGA, ULBP1, DOP1A, IFT56, KAZALD1, TSGA13, ZNF292, KHSRP, FOXN3-AS1, UBIAD1, SLC19A2, BCLAF1, PPP1R8, BOLA2B, ADK, RPS25, CHUK, IRAK1BP1, HEBP2, SDHB, ABCF2, TTN, FEM1A, TMEM209, SC5D,
LUC7L2, CDC25A, SLC2A5, HELB, TDRKH, MPHOSPH6, NR6A1, ZBTB24, SLC25A33, ZNF833P, DGAT2, PDK1, FREY1, NARS2, CEP83, YJU2, SHPRH, TNFRSF18, GOT1, CP, CASP2, IPMK, PREP, MBIP, REV3L,
GALM, SNORA23, OAZ1, MMS22L, FAM229B, AGK, TACR2, HNRNPA1P10, ATP5MG, SNORD34, EAF2, FMN1, CYB5R4, ABCG5, ALG9, ZNF888, MRTO4, SORBS1, SEMA3G, UBE4A, NOM1, DBF4, RPA2, LRTM3, RPS15,
CARNMT1, PDCD11, TEX9, LONP1, POLR3G, ATP6V1F, DCAF1, HACE1, FMC1, CYREN, SNX27, RPL36, BPGM, DHODH, PA2G4P4, NEK4, PPP2R1B, FAM234B, MRPL20, SMIM8, ENTPD1-AS1, AUNIP, RNF115, LSM7, RNF32,
DFFA, CLTRN, LOC731605, LOC100507557, ZNF563, ZNF57, ZNF30, IMPDH1, TRAIP, FOXO3, THOP1, ZNF439, SLC2A12, ZNF844, HBS1L, ZNF816-ZNF321P, ZNF699, SERTAD2, FOXRED2, ACYP1, NAP1L1, PHKA1, RNGTT, MFN2, RPL22,
ALAS1, NT5DC1, RPS6KA5, PDK3, SMIM45, SNORD14D, ENTPD1, ZNF800, R3HCC1L, RRP12, RERE, ELOA, PPFIA3, RHEB, LTV1, MICOS10, ARRDC4, EXOSC10, NCAPG2, RASGRF1, TIPIN, ACTR5, NDUFA11, SMARCC1, ZNF670,
TPCN1, SNORD78, LOC401010, SMAP2, NOC2L, HK2, SNORD50A, TTLL4, MAP2K2, MAP3K4, UBE4B, AP4B1, FDX1, ZDHHC18, INTS7, MREG, SNORD15B, KIZ, PRSS27, OSBPL8, QRSL1, NHEJ1, ACAT1, TBC1D32, LIPE,
NPM3, LOC100129148, HDAC1, PRCP, LOC100507002, NPRL2, UQCC5, RPAP3, EML4, TTN-AS1, TMEM168, PTPDC1, TTK, DAZAP1, EEF1E1, ZNF10, NOLC1, TSLIG3B, OTUD3, MDN1, TMEM268, COQ3, ZNF593, SNORD27, PANK1,
H1-4, COA1, ZNF816, MKLN1, PAXIP1, ZNF709, PARP11, RFX2, CENPW, ATF6B, SNORD24, MIP, POLR3C, ELOA-AS1, WDR91, POLR1G, GNL3, FBXO48, DARS1, PCGF6, ZNF440, ATP5MK, NUP43, TRAF3IP3, DPAGT1,
CC2D2B, CHCHD6, FH, ZW10, HPRT1, PRDM2, SCN8A, CMSS1, INO80C, MRPS33, SDHD, AGPAT5, ZNF280C, CEP57L1, EXOSC1, MAST1, DDX10, NFKBIE, PAIP2B, HYOU1, USP28, LRTOMT, TMEM201, PDCD2L, GCC1,
RHEBL1, PHIP, SNORA26, FRAT2, USP45, CWF19L2, RPUSD4, FAM135A, SLC35D4, FDXACB1, DLAT, MEST, ZNF571-AS1, LUZP6, MTPN, FAM76A, PELI1, ARIH2OS, LRRC58, TAF5, GPHRA, TIGD2, TMEM140, ALDH9A1, ZNF77,
TM9SF3, EIF2A, CMBL, HINFP, ADIRF, FANCE, MTOR, C1orf74, MARCHF8, SNORD20, MSH2, LOC100289092, TOP1, SSU72, NKAPP1, GMDS, IL16, WDR36, SLK, MXD1, KLHL3, TRIM24, KIF3A, PLAG1, ONECUT2,
SNORD79, UBE3C, DUS4L, BFSP2, GABPB1, FGD3, TMEM52, EYA3, PPP2R3C, PFKFB4, SNORD101, NOL9, SNORD69, ZNF557, SNORA2C, ZBTB40, MAP2K1, NKIRAS1, ANAPC15, RPL23P8, POLB, HDAC2, HSDL2, CHCHD3, NUB1,
CCT6A, INTS4, RTBDN, VWA1, CDC40, RPL19P12, LRPPRC, LINC01128, UBE2D4, CCDC148, HSPD1, ICMT-DT, ACTR3B, PITHD1, BCKDHB, MARCHF9, RPS28, ATAD3C, TMEM139, ZNF507, GNG7, UQCRHL, FOXRED1, AP4B1-AS1, POC1B,
SNX2, DKC1, PRR19, PAXIP1-AS2, SLC17A7, SND1, CLCN5, TMEM177, GSTO2, PECR, REEP6, STRIP2, DEPDC4, ALDH18A1, NUP188, AGAP11, COPG2, ZFYVE27, AP1AR, SIGLEC10, TMEM242, ATG5, C1orf174, ZNF573, FBL,
NDUFB8, MYBPC2, ULK4, CCNC, MGC27345, YOD1, DCUN1D5, UBE2J2, MAPKAPK3, STK11, ING3, TMEM121B, CILK1, NOPCHAP1, ORC3, CHD1L, LOC100506458, MOB3B, CUL5, ECT2L, AFG1L, KDM7A-DT, ZBTB44, AKAP6, SNORD26,
TWNK, LMTK3, MTHFD2, ZNF571, SNORD29, SNORD89, LMBR1, LOC100147773, DOT1L, PPT1, RPL12, PAFAH2, PDP2, CNOT4, LOC100507462, RNF208, UQCRC1, ME1, L2HGDH, DHDH, LIN7B, SNORD28, RDH12, SAXO6, CUL1,
PAFAH1B3, ANKRD39, SNORA69, SNORD14C, LOC100506804, DDX6, CTSS, PUS3, MYDGF, LMLN, MIOS, TMEM218, MAP3K1, SPATA7, MMD, ZNF589, KIAA2013, PUS7L, CEBPZ, SNORD99, SHLD1, DDOST, NUDC, ZNF69, GTF2H2C,
KATNA1, PFKFB2, CDIN1, LOC100505549, ZCCHC4, PIH1D2, AMD1, SYNCRIP, EPM2A, GFM2, ANGEL1, OPA1, AUH, AKIRIN2, TBC1D31, LRRC8B, GTF3C6, DAP3, HABP4, FLJ13224, ZNF433, GPD1L, HIBCH, MTAP, ANKRD28,
STX3, FHAD1, ZNF212, ELP4, SIRAL1, DFFB, EIF2S3, SLC41A3, POLR2J4, PGM2, RBM20, PPP4R1L, LHB, CLPP, SGK3, CEP83-DT, RTN4IP1, LCP1, STX6, MTFR2, TXNIP, CCDC15, ARPC5L, ZNF497, TMEM182,
RENBP, SLC35B4, GM2A, SLC8A2, RNF141, FARSB, PIGA, WDCP, FBXO30, LBR, CEP43, RPS4X, SNORD16, RPGR, SENP6, NOC3L, TRMT6, IQCH-AS1, PLAC8, ASF1A, LYRM2, TUBE1, WTAP, NUS1, PCMT1,
BRIX1, ADIRF-AS1, DPM3, GLO1, SNHG17, GRIN2D, FAM162A, PTS, MAD2L2, CLPB, RFTN2, MOSPD1, DDIAS, TIMM13, SF3B5, SNORD33, SNORD74, TMEM145, LDB1, FAM3C, TULP4, SMPD2, ALG10, TIRAP, GTPBP10,
PIAS4, FAM47E, MRPL18, TMPRSS9, COX15, PDZK1, RPLP0, FRMD3, BCL2L2-PABPN1, SRBD1, SSR3, PSMB1, LOC100505932, AXDND1, SFMBT1, LCA5, TCTN3, TYW1B, EI24, CEP85, RPS7, STX7, CASP8AP2, HLTF, NEMP1,
NFIL3, BSN, KDM7A, ENOPH1, SNORA81, RPS21, C2CD2L, CWF19L1, SRFBP1, MGST1, TAF4B, SNORD32A, RASL11B, RPS18, ANK3, HEY1, ZNF473, ANAPC13, TTC32, FBXL15, COA4, C1QTNF9B, SLC37A4, ETNK1, EXOSC5,
PLEKHA8, PANK4, PBRM1, ZNF320, CCT4, FKBP14, LOC440300, SIRT6, UQCC3, KLC3, DCP1A, OLMALINC, CEP104, RAD54L2, RAB30-DT, TARS1, ERCC1, RPL23, POT1, PUM2, PABPN1, CRLF3, ZC3HC1, ZBTB35, ANKRD34A,
SNHG1, PPRC1, MAGIX, UPF3B, STK17B, SNORA44, ESAM, TIPARP-AS1, PLA2G12A, PFKFB1, TESK2, MRPL48, FLVCR1, BOLA2, SNHG4, POU2F1, SNORD100, CNST, SH3BGRL2, BEND3, TIMM8B, RPS16, ZBTB21, RPIA, NPM1,
TTC21B, CCNP, UBN2, ZNF202, HSP90AA4P, SNORD76, FIRRM, SNORA16A, ZNF702P, NTHL1, TBX6, MCF2L2, WDR89, TRDMT1, RPS2, PARK7, SNORD30, MDS2, RIPOR3, TAF1D, SWT1, COX17, SPATA24, PIK3R3, TSPYL1,
A1BG-AS1, MCUR1, KDM1A, DCAF13, SAFB, SEH1L, QTRT2, GBF1, RAG1, MIR1248

Gene set: NCI-H2795
cell line derived from lung (Klijn et al., Nat. Biotechnol., 2015)
